Set: P53 22387025 ChIP-Seq ESCs Mouse
Species: Mus musculus
Database: Enrichr library ChEA 2022
Study: PMID:22387025
Set type: target genes near binding peaks of a transcription factor in ChIP experiments
Resource: https://maayanlab.cloud/chea3/

Genes (1511):
Aamp, Abca12, Abca4, Abcb11, Abcb6, Abi1, Abi2, Abl1, Abl2, Abo, Abtb2, Acadl, Acbd3, Acbd6, Acmsd, Acoxl, Acp6, Actl7b, Actr1b, Actr3, Acvr1, Acvr1c, Acvr2a, Adad1, Adam23,
Adamts4, Adcy10, Adhfe1, Adipor1, Adnp, Adora1, Adra1d, Aff3, Agap1, Agfg1, Agps, Agxt, Ahctf1, Aim2, Ak5, Akt3, Aldh9a1, Alkbh3, Alpi, Als2, Alx4, Ambra1, Anapc1, Angel2, Angptl1,
Angptl2, Ankar, Ankmy1, Ankrd16, Ankrd23, Ankrd39, Ankrd44, Ankrd45, Ankrd50, Ankzf1, Ano3, Ano7, Anxa5, Aox1, Ap1s3, Apbb1ip, Apcs, Api5, Apip, Apoa2, Apobec4, Aqr, Arfgap2, Arfgef1, Arhgap11a,
Arhgap15, Arhgap21, Arhgap29, Arhgap30, Arhgef10l, Arhgef4, Arid5a, Arl4c, Arl5a, Arl5b, Arl6ip6, Arl8a, Armc3, Armc9, Arpc2, Arpc5, Arsj, Artn, Asb1, Asb18, Asnsd1, Aspm, Ass1, Astn1, Astn2,
Atf2, Atf3, Atf6, Atg16l1, Atg4b, Atg9a, Atic, Atp1a1, Atp1a2, Atp1a4, Atp1b1, Atp2b4, Atp6v1g3, Atp6v1h, Atp8b4, Atp9a, Aven, Avpr1b, B3galnt1, B3galt1, B3galt2, B3gat2, B3gnt7, B4galt3, B4galt5,
Bag2, Banf2, Bank1, Bard1, Batf3, Baz2b, Bbox1, Bcar3, Bcas1, Bcl2, Bcl2l11, Bcl9, Bcs1l, Bdnf, Bend6, Bend7, Bfsp1, Bhlhe22, Bivm, Blcap, Blzf1, Bmp2, Bmp7, Bmpr1b, Bmpr2,
Bok, Boll, Bpnt1, Btbd3, Btg2, Bzw1, C1ql2, C1ql3, Cab39, Cacna1b, Cacna1e, Cacna1s, Cacnb2, Cacnb4, Cacybp, Cadm3, Calcrl, Caln1, Camk1d, Camk1g, Camk2d, Camk2n1, Camta1, Capn10, Capn2,
Capn8, Caprin1, Carf, Casp8, Casq1, Casz1, Cbfa2t2, Cbln4, Ccdc121, Ccdc141, Ccdc150, Ccdc3, Ccdc34, Ccdc93, Ccl20, Ccnt2, Ccnyl1, Cd244a, Cd247, Cd28, Cd34, Cd44, Cd46, Cd48, Cd55,
Cd82, Cd84, Cd93, Cdan1, Cdc123, Cdc14a, Cdc42bpa, Cdc73, Cdca7, Cdh19, Cdh20, Cdh22, Cdh26, Cdh4, Cdh7, Cdk15, Cdk18, Cdk5r2, Cdnf, Celf1, Celf2, Cenpf, Cenpl, Cep152, Cep170,
Cep350, Cerkl, Cfc1, Cfh, Cfhr1, Cflar, Chac1, Chd6, Chi3l1, Chit1, Chml, Chmp4b, Chn1, Chpf, Chrm4, Chrnd, Chrng, Chst1, Chst10, Ckap2l, Clasp1, Clk1, Cnga3, Cnih3, Cnih4,
Cnnm3, Cnnm4, Cnr1, Cnst, Cntn2, Cobll1, Col11a1, Col19a1, Col24a1, Col25a1, Col3a1, Col4a3, Col4a4, Col5a1, Col5a2, Col9a1, Commd3, Commd7, Commd9, Copa, Cops5, Cops7b, Cops8, Coq10b, Cox4i2,
Cox5b, Cpa6, Cps1, Cr1l, Crb1, Crb2, Creb1, Creb3l1, Creg1, Creg2, Crh, Crispld1, Cryba2, Cryga, Crygb, Crygd, Cspp1, Csrnp3, Csrp1, Cstf3, Ctcfl, Ctdsp1, Ctla4, Ctnnbl1, Ctnnd1,
Ctse, Cubn, Cul3, Cwc22, Cxcr1, Cxcr2, Cxcr4, Cyb5r1, Cybrd1, Cyp20a1, Cyp24a1, Cyp27a1, Cyp7b1, Cytip, D2hgdh, Dab2ip, Dapl1, Dars2, Dbi, Dcaf6, Dcaf8, Dclk1, Dclk2, Dcun1d1, Ddr2,
Ddx18, Ddx27, Ddx59, Dedd, Cr2, Degs1, Dennd1a, Dennd1b, Des, Dgkd, Dhrs9, Dhx35, Dhx9, Dis3l2, Dlgap4, Dlx2, Crp, Dmrta2, Dmrtb1, Dnajb2, Dnajc1, Dnajc10, Dnajc19, Dnajc24, Dnajc5b,
Dner, Dnm3, Dnpep, Dock10, Dok5, Dpp10, Dpp4, Dpt, Dpyd, Drc8, Dsel, Dst, Dstyk, Dtd1, Dtl, Dtwd1, Dtymk, Duox2, Dusp10, Dusp12, Dusp23, Dut, Dync1i2, Dynlrb1, Dyrk3,
Dytn, Ecel1, Echdc3, Ect2, Edem3, Edn3, Eeig1, Efhc1, Efhd1, Egf, Egfl7, Ehd4, Ehf, Ehmt1, Eif2d, Eif3j1, Eif3m, Eif4e2, Eif5b, Elavl2, Elf3, Elf5, Elk4, Elovl6, Elp4,
Emcn, Emilin3, En1, Enah, Enkur, Epc2, Epha4, Ephx1, Erbb4, Ercc5, Ermn, Espnl, Esrrg, Etnk2, Evx2, Exo1, Ext2, Eya1, Eya2, F11r, F13b, F5, Fabp2, Fam107b, Fam110b,
Fam117b, Fam124b, Fam135a, Fam163a, Fam168b, Fam171a1, Fam171b, Fam174a, Fam178b, Fam20b, Fam72a, Fam78b, Fam98b, Farp2, Farsb, Fastkd2, Fat4, Fbn1, Fbxo28, Fbxo36, Fcamr, Fcer1a, Fcer1g, Fcgr2b, Fcrl6,
Fcrla, Fcrlb, Fermt1, Fev, Fgf7, Fhl2, Fibin, Fign, Flrt3, Fmn1, Fmn2, Fmnl2, Fmo1, Fmo2, Fmo3, Fmo4, Fmod, Fn1, Fnbp1, Fnip2, Foxa2, Foxe1, Foxo1, Frem2, Frmd4a,
Frmd5, Frzb, Fshb, Fsip1, Fstl5, Fubp3, Fxr1, Fzd5, Fzd7, G0s2, Gad2, Gal3st2, Galk2, Galnt13, Galnt3, Galnt5, Gapvd1, Garnl3, Gata3, Gbx2, Gca, Gclm, Gdap1, Gdap2, Rgs16,
Gfra4, Ggta1, Gigyf2, Gin1, Gins1, Glb1l, Gli2, Glis1, Glrb, Glrx2, Gls, Glul, Gmppa, Gnas, Golim4, Golt1a, Gorab, Gorasp2, Gpa33, Gpatch2, Gpbar1, Gpc1, Gpd2, Gpr149, Gpr155,
Gpr158, Gpr161, Gpr176, Gpr21, Gpr25, Gpr35, Gpr37l1, Gpr39, Gpr45, Gpr52, Gpr55, Gpr88, Grb14, Grem1, Grem2, Gria2, Gsta3, Gtf3c3, Gtf3c4, Gtsf1l, Gulp1, Hadh, Hao1, Ppox, Hdac4,
Hdlbp, Hecw2, Hes6, Hey1, Hhat, Hibch, Hivep3, Hjurp, Hlx, Hmcn1, Hnf4g, Hnmt, Hnrnpa3, Hnrnpu, Hp1bp3, Hpgd, Hs2st1, Hs6st1, Hsd11b1, Hsd17b12, Hsd17b7, Hsfy2, Hspd1, Hspe1, Htr2b,
Iars2, Ica1l, Icos, Idh1, Ier5, Ier5l, Ifi209, Ifi211, Ift54, Ift70b, Ift80, Igfbp2, Igfbp5, Igsf21, Igsf8, Igsf9, Ihh, Ikbke, Ikzf2, Il10, Il12a, Il17a, Il17f, Il18r1, Il18rap,
Il19, Il1b, Il1r1, Il1r2, Il1rl1, Il1rl2, Il20, Il24, Ildr2, Ilkap, Imp4, Ing5, Inha, Inhbb, Ino80, Ino80d, Inpp1, Inpp4a, Inpp5d, Insig2, Rif1, Insm1, Ints7, Ipo9, Irf6,
Irs1, Ism1, Itga4, Itga8, Itgav, Itgb6, Itih5, Itln1, Itm2c, Itpkb, Ivns1abp, Jag1, Jph1, Jph2, Kcna3, Kcna4, Kcnab1, Kcnb2, Kcnd3, Kcne4, Kcng1, Kcnh1, Kcnh7, Kcnj10, Kcnj13,
Kcnj3, Kcnj9, Kcnk2, Kcnmb2, Kcnn3, Kcnq2, Kcnq5, Kcns1, Kcnt1, Kcnt2, Kctd18, Kctd3, Kdm5b, Kdr, Kdsr, Khdrbs2, Kif14, Kif16b, Kif18a, Kif1a, Kif21b, Kif26b, Kif5c, Kifap3, Kiss1,
Klf4, Klf7, Klhdc8a, Klhdc9, Klhl12, Klhl20, Klhl30, Kmo, Kynu, Lactb2, Lad1, Lamb3, Lamc1, Lamc2, Lancl1, Larp1b, Lax1, Lbr, Lct, Ldlrad3, Lef1, Lefty1, Lefty2, Lekr1, Lemd1,
Lgr6, Lgsn, Lhx2, Lhx3, Lhx4, Lhx8, Lhx9, Lin7c, Lin9, Lipt1, Lman2l, Lmbrd1, Lmo2, Lmo4, Lmod1, Lmx1a, Lmx1b, Lonrf2, Lpar1, Lpar3, Lpgat1, Lrguk, Lrig2, Lrp1b, Lrp2,
Lrrc4c, Lrrc52, Lrrc55, Lrrc57, Lrrc69, Lrrc7, Lrrc8d, Lrrfip1, Lrriq3, Lrrn2, Ly75, Ly9, Ly96, Lyg1, Lyg2, Lypd1, Lypd6, Lypd6b, Lypla1, Lyplal1, Mab21l2, Macf1, Macrod2, Mael, Mafb,
Magi3, Mal, Maml3, Man1a2, Map4k4, Mapkap1, Mapkapk2, Mapre1, Marco, Mark1, Mars2, Mbd5, Mbnl1, Lpcat4, Mc3r, Mcm3, Mcm6, Mdh1b, Mdm4, Med27, Megf9, Meis2, Mettl13, Mettl8, Mff,
Mfsd6, Mgat4a, Mgat5, Mgst2, Mgst3, Mitd1, Mixl1, Mkks, Mllt10, Mlph, Mmadhc, Mme, Mogat1, Mpdz, Pfn2, Mpp4, Mpped2, Mpz, Mpzl1, Mr1, Mreg, Mrpl15, Mrpl30, Mrpl44, Mrps14,
Mrps26, Mrps28, Mrps9, Msc, Msrb2, Mstn, Mtx2, Muc15, Mybl1, Mybph, Myl1, Myo1b, Myo3a, Myo3b, Myoc, Myog, Myoz2, Naa20, Nab1, Nacc2, Nat10, Nav1, Nbeal1, Ncf2, Nck2,
Nckap1, Nckap5, Ncoa2, Ncoa3, Ncs1, Ncstn, Ndrg3, Ndst3, Ndst4, Ndufa10, Ndufb3, Ndufs1, Ndufs2, Neb, Nebl, Nek2, Nek6, Nek7, Nenf, Neu2, Neu4, Neurl3, Neurod1, Neurog2, Nfasc,
Nfatc2, Nfe2l2, Ngef, Ngf, Nhej1, Nhlh1, Nhlrc3, Nif3l1, Ninl, Nit1, Nkx2-2, Nlgn1, Nme7, Nmnat2, Nms, Nmt2, Nmur1, Nnat, Nop58, Nos1ap, Nostrin, Notch1, Npas2, Npbwr1, Npepl1,
Nphs2, Npl, Npnt, Nppc, Nr1i3, Nr4a2, Nr5a2, Nrp2, Nsl1, Nsun6, Ntng2, Nuak2, Nucks1, Nucleolin, Nuf2, Nup160, Nup210, Nup214, Nup35, Nvl, Nxph2, Nxt1, Obsl1, Odf2l, Ogfrl1,
Ola1, Olfm1, Olfml2b, Opn3, Oprk1, Optc, Ormdl1, Osbpl6, Osgepl1, Otor, Otos, Otud1, Palmd, Pam, Pamr1, Pag1, Pappa2, Paqr8, Pard3b, Pard6b, Parp1, Pask, Pax1, Pax3, Pax6,
Pax8, Pbx1, Pbx3, Pcdh18, Pcdh7, Pcmtd1, Pcp4l1, Pcsk2, Pdc, Pdcd1, Pdcl3, Pde11a, Pde1a, Pde5a, Pde6d, Pde7a, Pdgfc, Pdha2, Pdhx, Pdss1, Pdyn, Pecr, Per2, Pex19, Pex5l,
Pfdn2, Pfkfb2, Pfkfb3, Pgap1, Pglyrp3, Pgrmc2, Phactr3, Phf20, Phf21a, Phf3, Phlda3, Phlpp1, Pi15, Pid1, Pigc, Pigk, Pigm, Pign, Pigr, Pik3c2b, Pikfyve, Pip4k2a, Pitx2, Pkhd1, Pkp1,
Pkp4, Pla2g4a, Pla2g4b, Pla2r1, Plcb1, Plcb4, Plcd4, Plcg1, Plcl1, Pld5, Plekha3, Plekha6, Plekhb2, Plekhm3, Plxdc2, Plxna2, Pm20d1, Pmepa1, Pmp2, Pms1, Pnkd, Pogk, Polr3k, Pou2f1, Pou3f3,
Ppa2, Ppfia4, Ppil3, Ppip5k2, Ppp1r12b, Ppp1r15b, Ppp1r1c, Ppp1r7, Ppp2r5a, Ppp3ca, Ppp6c, Prdm11, Prdm14, Prdx6, Prelp, Prex1, Prex2, Prg4, Prim2, Prkag3, Prkcq, Prkra, Prlh, Prmt6, Prokr2,
Prox1, Prpf18, Prpf40a, Prr5l, Prrx1, Psen2, Psmb7, Psmd1, Psmf1, Ptbp2, Pter, Ptgfr, Ptgfrn, Ptgis, Ptgs2, Pth2r, Ptma, Ptp4a1, Ptpn1, Ptpn14, Ptpn18, Ptpn4, Ptpn7, Ptprc, Ptprj,
Ptprn, Ptprt, Tns1, Pycr2, Pygb, Qsox1, Qtman, R3hdm1, Rab14, Rab17, Rab23, Rab2a, Rab3gap1, Rab3gap2, Rabgap1l, Rabif, Rag2, Ralb, Ralgapa2, Ralgps1, Ralgps2, Ramp1, Rap2b, Rapgef1, Rapgef2,
Rapgef4, Raph1, Rapsn, Rasal2, Rasgrp1, Rassf5, Rb1cc1, Rbbp5, Rbm15, Rbm17, Rbm43, Rbm44, Rbm46, Rbms1, Rc3h1, Rcn1, Rcor3, Rcsd1, Rd3, Rdh10, Resp18, Rev1, Rfx8, Rgl1, Rgs1,
Rgs13, Rgs18, Rgs2, Rgs20, Rgs4, Rgs5, Rgs7, Rgs8, Rhbdd1, Rims1, Rin2, Ripk2, Rnasel, Rnd3, Rnf149, Rnf152, Rnf2, Rnf216, Rnf25, Sag, Rnpep, Rnpepl1, Rp1, Rpe, Rpe65,
Rpl31, Rpl37a, Rpl7, Rprm, Rps6kc1, Rrp15, Rrs1, Rsu1, Rufy4, Runx1t1, Runx3, Rwdd3, Rxra, Rxrg, Ryr3, S1pr1, Sall4, Sardh, Satb2, Sccpdh, Scg2, Schip1, Scly, Scn1a, Scn3a,
Scn7a, Scn9a, Sctr, Scyl3, Sdccag8, Sdhc, Sec16b, Sel1l2, Sele, Sell, Selp, Sema3c, Sema4c, Sema6d, Sephs1, Serpinb10, Serpinb11, Serpinb12, Serpinb13, Serpinb2, Serpinb5, Serpinb7, Serpinb8, Serpinc1, Serpine2,
Sertad4, Sestd1, Setx, Sf3b1, Sfmbt2, Sft2d2, Sp5, Sgk3, Sgms2, Sgpp2, Sh3bp4, Sh3glb2, Shisa4, Shox2, Sla2, Slamf1, Slamf6, Slamf7, Slamf8, Slamf9, Slc11a1, Slc16a14, Slc19a2, Slc19a3, Slc1a2,
Slc20a1, Slc23a3, Slc24a3, Slc24a5, Slc25a12, Slc25a24, Slc25a25, Slc25a33, Slc26a7, Slc26a9, Slc2a2, Slc30a1, Slc30a10, Slc32a1, Slc35c1, Slc35f5, Slc38a11, Slc39a10, Slc39a12, Slc39a8, Slc40a1, Slc41a1, Slc44a1, Slc44a3, Slc44a5,
Slc45a3, Slc4a10, Slc4a3, Slc5a12, Slc67a2, Slc7a11, Slc7a14, Slc9a2, Slc9a4, Slco4c1, Slco5a1, Smap1, Smarcal1, Smg7, Smox, Smyd2, Smyd3, Snap25, Sned1, Snrpb2, Snrpe, Sntg1, Soat1, Sod3, Sox13,
Sox17, Sox2, Sp100, Sp110, Sp140, Sp3, Spag16, Spata17, Spata3, Spats2l, Speg, Spg11, Sphkap, Spopl, Spp2, Spsb1, Sptlc3, Src, Srgap2, Srp14, Srp9, Sstr4, Ssx2ip, St18, St8sia4,
St8sia6, Stam2, Stat1, Stat4, Stau2, Steap3, Stk11ip, Stk16, Stk17b, Stk25, Stk35, Stk36, Stk39, Stoml3, Stradb, Strbp, Stx16, Stx6, Sulf1, Sulf2, Sumo1, Sun5, Susd1, Susd4, Sycp2,
Synpo2, Syt13, Syt14, Syt2, Syt6, Tacr3, Tada1, Taf3, Tagln2, Tanc1, Tank, Tasp1, Tatdn3, Tbc1d2, Tbc1d8, Tbck, Tbl1xr1, Tbr1, Tbx19, Tcea1, Tcp11l1, Tdrd5, Teddm1a, Terf1, Tet2,
Tex10, Tfb2m, Tfpi, Tgfb2, Tgfbrap1, Tgm2, Tgm3, Thap4, Thbs1, Thnsl1, Thsd7b, Timm17a, Tiprl, Tlk1, Tlr2, Tlr5, Tm4sf20, Tmbim1, Tmcc2, Tmco1, Tmeff2, Tmem131, Tmem14a, Tmem154, Tmem163,
Tmem169, Tmem177, Tmem182, Tmem183a, Tmem185b, Tmem198, Tmem33, Tmem37, Tmem38b, Tmem63a, Tmem70, Tmem81, Tmem87b, Tmem9, Tmx4, Tnfrsf11a, Tnfsf18, Tnfsf4, Tnik, Tnip3, Tnn, Tnni1, Tnnt2, Tnp1, Tnr,
Tomm40l, Top1, Tor1aip1, Tor1aip2, Tor3a, Tox2, Tpp2, Tpr, Traf3ip3, Traf5, Traf6, Trak2, Tram1, Tram2, Trim2, Trim32, Trim44, Trip12, Trpa1, Trpc3, Trpm8, Tsen15, Tsga10, Tshz2, Tsn,
Tspan18, Tspan5, Tstd1, Ttbk2, Ttc14, Ttc17, Ttc21b, Ttc39b, Ttll11, Ttll4, Ttll7, Ttn, Tuba4a, Tubgcp4, Twist2, Txndc9, Uap1, Ube2e3, Ube2f, Ube2r2, Ube2t, Ube2v1, Ube2w, Ubr3, Ubxn2b,
Ubxn4, Uchl5, Uck2, Ufc1, Uggt1, Ugt1a1, Ugt1a10, Ugt1a5, Ugt1a9, Uhmk1, Unc50, Unc80, Upf2, Upp2, Usf1, Ush2a, Usp13, Usp20, Usp21, Usp37, Usp40, Usp6nl, Usp8, Uxs1, Vamp4,
Vangl2, Vapb, Vash2, Vav2, Vav3, Vcpip1, Vil1, Vim, Vma22, Vps4b, Vsig8, Vstm2l, Vtcn1, Vwc2l, Wars2, Wdfy1, Wdr12, Wdr26, Wdr5, Wdr64, Wdr75, Wdr76, Wdsub1, Wipf1, Wls,
Wnt10a, Wnt6, Xcl1, Xirp2, Xkr4, Xkr9, Xpa, Xpr1, Xrcc5, Xrn2, Yme1l1, Yod1, Ythdf3, Zap70, Zbbx, Zbed6, Zbtb10, Zbtb37, Zbtb40, Zbtb41, Zbtb43, Zc3h11a, Zc3h6, Zc3h8, Zcchc2,
Zdbf2, Zeb2, Zfand2b, Zfp64, Zhx3, Zmynd8, Zranb2, Zranb3, Zscan20, Zswim2, Zzz3
